Disease: autosomal recessive limb-girdle muscular dystrophy type 2U
Species: Rattus norvegicus
Database: Rat Genome Database disease ontology annotations
Description: An autosomal recessive limb-girdle muscular dystrophy that has material basis in homozygous mutation in the ISPD gene on chromosome 7p21.
Identifier: DOID:0110295
Synonyms: autosomal recessive limb-girdle muscular dystrophy due to ISPD deficiency; LGMD2U; MDDGC7; muscular dystrophy-dystroglycanopathy (limb-girdle) type C7; muscular dystrophy-dystroglycanopathy (limb-girdle), type C, 7; muscular dystrophy limb-girdle type 2U
Parent terms: is a autosomal recessive limb-girdle muscular dystrophy
Evidence codes: ISO sequence orthology; ISS sequence or structural similarity

Genes annotated directly (1):
- Crppa (CDP-L-ribitol pyrophosphorylase A): ISO from OMIM; ISO from ClinVar PMID:16199547; ISS from MouseDO
